Diabetes in siblings 20111 9
Homo sapiens, Enrichr library UK Biobank GWAS v1

Set type: genes mapped to variants associated with a trait
Resource: https://www.ukbiobank.ac.uk/tag/gwas/

Genes (17):
ANK3 HLA-B CYP21A2 TCF7L2 MICB PRRT1 CDKN2B CCND2 WFS1 CDKAL1 HLA-DQB1 DUSP9 MICA INS-IGF2 TAFA2 TNXB HLA-DQA1
